# positive regulation of transcription of nucleolar large rRNA by RNA polymerase I

Organism: Saccharomyces cerevisiae S288C
Source: Gene Ontology annotations
Aspect: biological process
Evidence codes: IBA biological aspect of ancestor

Any process that activates or increases the frequency, rate or extent of transcription of nuclear large rRNA mediated by RNA polymerase I.

Genes annotated directly (1):
- PWP1 (rRNA-processing protein PWP1): involved in, IBA

Identifier: GO:1901838
Synonyms: activation of transcription of nuclear rRNA large Pol I transcript; positive regulation of transcription of nuclear large rRNA transcript from RNA polymerase I promoter; positive regulation of transcription of nuclear rRNA large Pol I transcript; up regulation of transcription of nuclear large rRNA transcript from RNA polymerase I promoter; up regulation of transcription of nuclear rRNA large Pol I transcript; up-regulation of transcription of nuclear large rRNA transcript from RNA polymerase I promoter
Parent terms: is a positive regulation of transcription by RNA polymerase I; is a regulation of transcription of nucleolar large rRNA by RNA polymerase I
Regulates: positively regulates nucleolar large rRNA transcription by RNA polymerase I
